Set: Radial Polydactyly
Species: Homo sapiens
Database: Enrichr library GeDiPNet 2023
Set type: genes associated with a disease
Resource: http://gedipnet.bicnirrh.res.in/

Genes (32):
SHH, IFT43, FGF10, ZSWIM6, RAD51, FAM149B1, CILK1, PUF60, GLI3, OFD1, CEP120, FGFR3, COLEC10, CDC45, C2CD3, FGFR2, KIAA0586, INTU, FLNA, CTU2, KIF7, NEK9, KIAA0753, MEGF8, SALL4,
TCTN3, DYNC2I1, SMO, IFT57, PDE6D, TMEM216, CPLANE1
